# fructose transmembrane transport

Organism: Canis lupus familiaris
Source: Gene Ontology annotations
Aspect: biological process
Evidence codes: IEA electronic annotation; ISS sequence or structural similarity

The directed movement of fructose into, out of or within a cell, or between cells, by means of some agent such as a transporter or pore. Fructose exists in a open chain form or as a ring compound. D-fructose is the sweetest of the sugars and is found free in a large number of fruits and honey.

Genes annotated directly: involved in, IEA (4):
LOC489640 SLC2A2 SLC2A8 SLC2A9

Shown not to apply (1):
- SLC2A3 (solute carrier family 2 member 3): involved in, ISS

Identifier: GO:0015755
Parent terms: is a hexose transmembrane transport
Child terms with annotated genes: fructose import across plasma membrane (1)
